ZNF729 (zinc finger protein 729)
Homo sapiens, ChEA3 tissue library, other lower GI

Content: genes co-expressed with the factor in samples of this tissue

Co-expressed genes (300):
RP11-478C6.6, RP11-611L7.2, ZNF849P, HMGB1, ZNF726, FBXL21P, AC073415.2, SMIM17, RP11-390G14.1, RP11-242D8.2, NUCKS1, RANP4, GOLGA8CP, RUMY4, RP11-562I5.1, RP11-258C19.4, RP11-562I5.2, RP11-255H23.5, CTD-2623N2.3, BNIP3P15, AC026369.1, MSANTD3-TMEFF1, RP11-724O16.1, RP11-458F8.1, MSTN,
ZNF878, RP11-478C6.5, RP11-420K14.3, MT-ATP8, RP11-517P14.7, MTPN, CTC-471J1.10, RP11-454L9.2, SPATA2P1, HNRNPH1, TRIM60P18, OSTCP1, FGF8, ANP32E, POLR2KP1, OOSP1P2, NAP1L1, BNIP3P17, PCNP, EIF4A2P1, CTD-2561J22.2, UBE2FP3, ZNF732, PTGES3, MZT1,
EIF1AX, DCD, RP11-349G13.3, NME8, AC087350.1, FOXD4L5, RP11-326C3.16, LRRIQ3, CYCSP34, TSLIG3B, NHS, RP1-7G5.5, RP3-468K18.6, YAP1, CETN4P, CTD-2542C24.14, TRA2A, CTD-3105H18.4, C18orf54, ASNSP3, ZNF840P, ARL5AP3, BMS1P16, PTGES3P2, DSCC1,
RP11-678L1.1, NXT2, DEK, RP11-397J20.1, ZNF833P, VPS26A, AGGF1P3, RP11-379B18.1, ZRANB2, GASK1B, TAS2R10, RP11-746P2.3, DPY19L2P4, NBEAP3, SCML2P2, MTCO2P16, RP3-408N23.4, NUDT21, RP11-110I1.5, RP13-210D15.8, TMEM263, RP11-574M7.1, ADAMTS20, DENR, AC007204.3,
ARL15, CTD-2062F14.2, RUMY3, AC008914.1, RAD23B, ZNF117, HNRNPA2B1, ZNF367, MTATP6P26, YWHAZP4, CNTNAP3P1, DUXAP1, RP11-686D22.3, RSL24D1P11, VN1R93P, SLC22A16, TMEFF1, HNRNPA3P12, MYBL1, NOXRED1, BBS10, BNIP3P39, CTD-2124B8.2, PDC, TLCD4-RWDD3,
ACTR2, DBX2, RP11-804F13.2, AK3P2, FGFR1OP2, OR10AE1P, ELOVL4, USP1, ZFP2, SRSF10, RP11-167N4.4, AP1S2, KARS1P3, RP11-475C16.1, SET, GTF2A1, CATSPERE, HNRNPA1P4, LLNLF-18A12.1, HESX1, RP11-210N13.1, NUF2, ARL13A, ERVFRD-3, ERLEC1P1,
SNX6P1, VN1R81P, FAM76B, MBLAC2, IFT80, CGGBP1, TIMM9P2, CTC-260E6.9, TMPRSS11CP, WNT16, ZNF770, TEX30, LRRC70, SYCP2, LRRC39, SUMO2P19, RP11-521C10.1, ZNF816-ZNF321P, VN1R83P, MCIDAS, RAB6C, MTND3P10, SLC25A36, RP11-173M1.5, RP11-606M12.1,
RP11-142C4.4, KLRF1, PPP4R4, VN1R42P, MTCO2P17, CYYR1, CT45A11P, RP11-3B12.4, TMEM123, MATN3, NFYB, AC006116.22, CUL5, AC005776.1, TTC14, ZNF728, ATG4C, MTCO3P17, C2orf66, ZBTB6, AC069282.6, SPCS3, SCOC, GLMN, MTND5P28,
NDUFAF4P3, RP11-79C6.1, ZNF887P, PJVK, SPIN4, RP11-344N17.3, HMGN1P13, TRUB1, JRKL, CD24, RP11-1365D11.1, RP11-797H7.1, BMI1, AL138706.1, CBX3P2, B3GALNT1, MTND6P21, ZNF572, PHF6, SNRPGP14, RP11-728K20.1, GOLGA8J, CMB9-14B22.1, ZNF670, TMEM167B,
UBE2Q2, RP1-39G22.4, NIPSNAP3B, RP11-814E24.3, RBBP4, ZNF781, PARPBP, OCLM, CCDC82, MAGOH2P, UBE2E1, ZNF326, HMGN1, CTD-2299I21.1, RP11-585F1.6, AC004383.3, HAT1, UBE2K, SRSF11, SGPP1, RP11-410L14.1, EIF3EP1, RFXAP, RERGL, TFAM,
ZNF92, RP11-266L9.3, FMR1, SERP1, RP11-382D8.3, RP11-586E1.1, TMEM167A, SUB1P1, SETP17, PAX6, AC008746.5, CBLN4, FAM199X, SEPTIN14, PPP1CB, ECEL1P2, PSIP1, ANKRD26P4, VN1R85P, VN1R108P, PRPF40A, SYNCRIP, RP11-573M3.3, LARP7P2, RP11-963H4.2,
RMI1, PLK4, SLC68A2P, RP11-488L18.4, MS4A6E, C5orf24, AL109927.1, MICU2, SAR1A, ZNF730, IPO7, RP4-800G7.3, BNIP3P30, VN1R87P, HTR1F, SFPQ, RNF146, RBM11, CBFB, GXYLT1, DCAF17, CCNE2, P2RY14, RSL24D1P8, RUMY2
